GO term: mitochondrial membrane fission
Species: Candidozyma auris
Database: Gene Ontology annotations
Description: A process that is carried out at the cellular level which results in the separation of a single continuous mitochondrial membrane into two membranes and contributes to mitochondrial fission.
Identifier: GO:0090149
Synonyms: membrane fission involved in mitochondrial fission; mitochondrial membrane scission
Parent terms: is a membrane fission; part of mitochondrial fission
Aspect: biological process
Evidence codes: IEA electronic annotation

Genes annotated directly (1):
- B9J08_002414: acts upstream of or within, IEA
